Organism: Rattus norvegicus
Source: Gene Ontology annotations
Aspect: molecular function
Evidence codes: IEA electronic annotation

Genes annotated directly (1):
- Aspdh: enables, IEA

GO term: L-aspartate dehydrogenase [NAD(P)+] activity
Catalysis of the reaction: Catalysis of the reaction: L-aspartate + NAD(P)+ + H2O = oxaloacetate + NH4+ + NADPH + H+.
Identifier: GO:0033735
Parent terms: is a amino-acid dehydrogenase [NAD(P)+] activity
